Organism: Drosophila melanogaster
Source: FlyBase gene groups

Members (7):
- SmB (Small ribonucleoprotein particle protein SmB)
- SmD1 (Small ribonucleoprotein particle protein SmD1)
- SmD2 (Small ribonucleoprotein particle protein SmD2)
- SmD3 (Small ribonucleoprotein particle protein SmD3)
- SmE (Small ribonucleoprotein particle protein SmE)
- SmF (Small ribonucleoprotein particle protein SmF)
- SNRPG (Small nuclear ribonucleoprotein G)

Gene group: Spliceosomal sm proteins (SM)
Identifier: FBgg0000526
Parent terms: subgroup of Sm proteins (SM-ALL)
